# serotonin-gated cation-selective signaling pathway

Organism: Mus musculus
Source: Gene Ontology annotations
Aspect: biological process
Evidence codes: IEA electronic annotation; ISO sequence orthology

The series of molecular signals initiated by serotonin binding to a seratonin receptor on the surface of the target cell, followed by the movement of ions through a channel in the receptor complex. Ends with regulation of a downstream cellular process, e.g. transcription.

Genes annotated directly (2):
- Htr3a (5-hydroxytryptamine (serotonin) receptor 3A): involved in, IEA; ISO
- Htr3b (5-hydroxytryptamine (serotonin) receptor 3B): involved in, IEA; ISO

Identifier: GO:0140227
Synonyms: 5-HT-gated cation-selective signaling pathway; 5-HT-gated cation-selective signalling pathway; 5-hydroxytryptamine-gated cation-selective signaling pathway; 5-hydroxytryptamine-gated cation-selective signalling pathway; serotonin-gated cation-selective signalling pathway
Parent terms: is a serotonin receptor signaling pathway; is a ligand-gated ion channel signaling pathway
